# negative regulation of Schwann cell proliferation

Organism: Mus musculus
Source: Gene Ontology annotations
Aspect: biological process
Evidence codes: IEA electronic annotation; IMP mutant phenotype; ISO sequence orthology; ISS sequence or structural similarity

Any process that decreases the frequency or extent of the multiplication or reproduction of Schwann cells, resulting in the expansion of their population. Schwann cells are a type of glial cell in the peripheral nervous system.

Genes annotated directly (7):
- Ascl2 (achaete-scute family bHLH transcription factor 2): involved in, ISO; IEA
- Sox10 (SRY (sex determining region Y)-box 10): involved in, ISO; IEA
- Rnf10 (ring finger protein 10): involved in, ISS; ISO
- Dicer1 (dicer 1, ribonuclease type III): involved in, IMP PMID:20805985
- Ski (ski proto-oncogene): acts upstream of or within, ISO
- Fas (Fas cell surface death receptor): involved in, ISO
- Cers2 (ceramide synthase 2): involved in, ISO; IEA

Identifier: GO:0010626
Parent terms: is a regulation of Schwann cell proliferation; is a negative regulation of glial cell proliferation
Regulates: negatively regulates Schwann cell proliferation
